microRNA set: MACC1
Species: Homo sapiens
Database: miEAA, miRTarBase mature

microRNAs (102):
- hsa-miR-1200
- hsa-miR-1250-3p
- hsa-miR-128-3p
- hsa-miR-1303
- hsa-miR-130b-5p
- hsa-miR-141-3p
- hsa-miR-143-3p
- hsa-miR-1470
- hsa-miR-150-3p
- hsa-miR-153-5p
- hsa-miR-155-3p
- hsa-miR-193b-5p
- hsa-miR-1976
- hsa-miR-200a-3p
- hsa-miR-2116-3p
- hsa-miR-216a-3p
- hsa-miR-2276-3p
- hsa-miR-27a-3p
- hsa-miR-27b-3p
- hsa-miR-3120-5p
- hsa-miR-3174
- hsa-miR-3183
- hsa-miR-3199
- hsa-miR-329-3p
- hsa-miR-338-3p
- hsa-miR-3613-3p
- hsa-miR-362-3p
- hsa-miR-3622b-5p
- hsa-miR-365a-5p
- hsa-miR-365b-5p
- hsa-miR-3680-3p
- hsa-miR-3681-3p
- hsa-miR-3685
- hsa-miR-3689d
- hsa-miR-377-5p
- hsa-miR-384
- hsa-miR-3941
- hsa-miR-4284
- hsa-miR-4318
- hsa-miR-4324
- hsa-miR-4438
- hsa-miR-4446-5p
- hsa-miR-4469
- hsa-miR-4536-5p
- hsa-miR-455-3p
- hsa-miR-4638-5p
- hsa-miR-4643
- hsa-miR-4662a-5p
- hsa-miR-4666b
- hsa-miR-4667-3p
- hsa-miR-4680-5p
- hsa-miR-4684-5p
- hsa-miR-4698
- hsa-miR-4715-3p
- hsa-miR-4722-3p
- hsa-miR-4723-3p
- hsa-miR-4755-5p
- hsa-miR-4763-5p
- hsa-miR-4777-3p
- hsa-miR-483-5p
- hsa-miR-497-5p
- hsa-miR-5006-3p
- hsa-miR-5011-3p
- hsa-miR-513a-5p
- hsa-miR-544b
- hsa-miR-5702
- hsa-miR-590-3p
- hsa-miR-593-3p
- hsa-miR-603
- hsa-miR-6076
- hsa-miR-6086
- hsa-miR-6134
- hsa-miR-642a-5p
- hsa-miR-6499-3p
- hsa-miR-6512-5p
- hsa-miR-6516-5p
- hsa-miR-660-3p
- hsa-miR-665
- hsa-miR-6720-3p
- hsa-miR-6727-3p
- hsa-miR-6741-3p
- hsa-miR-6747-3p
- hsa-miR-6769b-3p
- hsa-miR-6791-3p
- hsa-miR-6797-3p
- hsa-miR-6817-3p
- hsa-miR-6818-3p
- hsa-miR-6829-3p
- hsa-miR-6840-3p
- hsa-miR-6851-5p
- hsa-miR-6869-5p
- hsa-miR-6880-5p
- hsa-miR-6888-3p
- hsa-miR-6895-3p
- hsa-miR-7151-3p
- hsa-miR-7847-3p
- hsa-miR-8052
- hsa-miR-8063
- hsa-miR-8485
- hsa-miR-885-5p
- hsa-miR-937-5p
- hsa-miR-944
